Nausea
Homo sapiens, Harmonizome dataset HuGE Navigator Gene-Phenotype Associations

A sensation of unease in the stomach together with an urge to vomit. (Human Phenotype Ontology, HP_0002018)

Set type: phenotype
Association: gene-phenotype associations by automated GWAS curation
Measurement: genetic association by text-mining

Genes (43):
ABCB1 ADH1B ALDH2 ARRB2 BRCA1 BRCA2 CHRM3 CHRM5 CHRNB2 CNR1 COMT CYP1A2 CYP2C19 CYP2C8 CYP2C9 CYP2D6 CYP3A4 DRD2 DRD3 ERCC1 ERCC2 GSTM1 GSTP1 GSTT1 HRH1
HTR2A HTR3A HTR3B HTR3C HTR3D HTR3E KRAS MAOA MTHFR OPRK1 OPRM1 SLC6A4 STAT6 TACR1 TPH1 TPMT UGT1A1 UGT2B7
